Drugs and their targets in the Therapeutic Target Database (DSigDB)
Organism: Homo sapiens

BISHYDROXY[2H-1-BENZOPYRAN-2-ONE,1,2-BENZOPYRONE]: inhibitor of NQO1
CHEMBL220048: inhibitor of NQO1
1,4-Dimethoxyanthracene: inhibitor of NQO1
AGN-PC-0ABMVH: inhibitor of NQO1
4-Hydroxy-3-benzylcoumarin: inhibitor of NQO1
NSC316158: inhibitor of NQO1
NSC-73410: inhibitor of NQO1
NSC-645827: inhibitor of NQO1
1,4-Diethoxybenzene: inhibitor of NQO1
AGN-PC-0AKS1X: inhibitor of NQO1
AGN-PC-0ABUZ8: inhibitor of NQO1
Duroquinone: inhibitor of NQO1
Tretazicar: inhibitor of NQO2
CHEMBL1288196: inhibitor of NQO2
CHEMBL87477: inhibitor of NQO2
NSC-300853: inhibitor of NQO2
CHEMBL1288104: inhibitor of NQO2
NSC-665126: inhibitor of NQO2
NSC669977: inhibitor of NQO2
CHEMBL7802: inhibitor of NQO2
NSC-645835: inhibitor of NQO2
casimiroin analogue, 1i: inhibitor of NQO2
CHEMBL1288342: inhibitor of NQO2
NSC306843: inhibitor of NQO2
CHEMBL1288195: inhibitor of NQO2
NSC677939: inhibitor of NQO2
NSC-99495: inhibitor of NQO2
NSC-645834: inhibitor of NQO2
5,6,8-Trimethoxy-4-methylquinolin-2(1H)-one: inhibitor of NQO2
NSC-381864: inhibitor of NQO2
NSC640566: inhibitor of NQO2
CCRIS 7541: inhibitor of NQO2
5,8-Dimethoxy-4-methylquinolin-2(1H)-one: inhibitor of NQO2
CHEMBL324290: inhibitor of NQO2
5,6,8-Trimethoxy-1,4-dimethylquinolin-2(1H)-one: inhibitor of NQO2
1,3-Naphthalenediol: inhibitor of NQO2
CHEMBL1287980: inhibitor of NQO2
6,7,8-Trimethoxy-4-methylquinolin-2(1H)-one: inhibitor of NQO2
casimiroin analogue, 1a: inhibitor of NQO2
CHEMBL1288457: inhibitor of NQO2
